# LEF1-AS1

Organism: Homo sapiens
Source: Enrichr library lncHUB lncRNA Co-Expression
Set type: genes whose expression correlates most with the named gene across public RNA-seq samples
Resource: https://amp.pharm.mssm.edu/lnchub/

Genes (100):
- ADA (adenosine deaminase)
- AP1S2 (adaptor related protein complex 1 subunit sigma 2)
- ARL5C (ARF like GTPase 5C)
- ARPP21 (cAMP regulated phosphoprotein 21)
- BCL11B (BCL11 transcription factor B)
- BIN3 (bridging integrator 3)
- C17orf67 (chromosome 17 open reading frame 67)
- CBFA2T3 (CBFA2/RUNX1 partner transcriptional co-repressor 3)
- CCR9 (C-C motif chemokine receptor 9)
- CD1A (CD1a molecule)
- CD1B (CD1b molecule)
- CD1C (CD1c molecule)
- CD1E (CD1e molecule)
- CD2 (CD2 molecule)
- CD247 (CD247 molecule)
- CD3D (CD3 delta subunit of T-cell receptor complex)
- CD3E (CD3 epsilon subunit of T-cell receptor complex)
- CD3G (CD3 gamma subunit of T-cell receptor complex)
- CD8A (CD8 subunit alpha)
- CD8B (CD8 subunit beta)
- CD8B2 (CD8B family member 2)
- CDK2 (cyclin dependent kinase 2)
- CEP128 (centrosomal protein 128)
- CHCHD6 (coiled-coil-helix-coiled-coil-helix domain containing 6)
- CNIH3 (cornichon family AMPA receptor auxiliary protein 3)
- CYP2U1 (cytochrome P450 family 2 subfamily U member 1)
- CYTH3 (cytohesin 3)
- DNTT (DNA nucleotidylexotransferase)
- DSTYK (dual serine/threonine and tyrosine protein kinase)
- E2F2 (E2F transcription factor 2)
- ELOVL4 (ELOVL fatty acid elongase 4)
- ETV5 (ETS variant transcription factor 5)
- EXTL1 (exostosin like glycosyltransferase 1)
- FARP2 (FERM, ARH/RhoGEF and pleckstrin domain protein 2)
- FMN1 (formin 1)
- FOXD3 (forkhead box D3)
- GAL3ST4 (galactose-3-O-sulfotransferase 4)
- GMFG (glia maturation factor gamma)
- GPSM3 (G protein signaling modulator 3)
- GRAP2 (GRB2 related adaptor protein 2)
- HPS4 (HPS4 biogenesis of lysosomal organelles complex 3 subunit 2)
- IGSF8 (immunoglobulin superfamily member 8)
- INTS9 (integrator complex subunit 9)
- LAT (linker for activation of T cells)
- LCK (LCK proto-oncogene, Src family tyrosine kinase)
- LEF1 (lymphoid enhancer binding factor 1)
- LZTS1 (leucine zipper tumor suppressor 1)
- MAD1L1 (mitotic arrest deficient 1 like 1)
- MC1R (melanocortin 1 receptor)
- MFSD12 (major facilitator superfamily domain containing 12)
- MIA (MIA SH3 domain containing)
- MIA-RAB4B (MIA-RAB4B readthrough (NMD candidate))
- MMP17 (matrix metallopeptidase 17)
- MOK (MOK protein kinase)
- MTRFR (mitochondrial translation release factor in rescue)
- MZB1 (marginal zone B and B1 cell specific protein)
- NAT14 (N-acetyltransferase 14 (putative))
- NFATC3 (nuclear factor of activated T cells 3)
- OR10R2 (olfactory receptor family 10 subfamily R member 2)
- OR10T2 (olfactory receptor family 10 subfamily T member 2)
- PARVB (parvin beta)
- PITPNM2 (phosphatidylinositol transfer protein membrane associated 2)
- PLOD3 (procollagen-lysine,2-oxoglutarate 5-dioxygenase 3)
- PMEL (premelanosome protein)
- PRAME (PRAME nuclear receptor transcriptional regulator)
- PRMT7 (protein arginine methyltransferase 7)
- PSEN2 (presenilin 2)
- PTCRA (pre T cell antigen receptor alpha)
- PVRIG (PVR related immunoglobulin domain containing)
- RAG1 (recombination activating 1)
- RAG2 (recombination activating 2)
- RUNX3 (RUNX family transcription factor 3)
- SCML4 (Scm polycomb group protein like 4)
- SEPTIN1 (septin 1)
- SEPTIN9 (septin 9)
- SERPINE2 (serpin family E member 2)
- SH2D1A (SH2 domain containing 1A)
- SH3TC1 (SH3 domain and tetratricopeptide repeats 1)
- SIT1 (signaling threshold regulating transmembrane adaptor 1)
- SLAMF1 (signaling lymphocytic activation molecule family member 1)
- SLC24A5 (solute carrier family 24 member 5)
- SLC45A2 (solute carrier family 45 member 2)
- SNCA (synuclein alpha)
- SOX10 (SRY-box transcription factor 10)
- ST3GAL6 (ST3 beta-galactoside alpha-2,3-sialyltransferase 6)
- STK10 (serine/threonine kinase 10)
- STK11IP (serine/threonine kinase 11 interacting protein)
- STMN1 (stathmin 1)
- TBC1D10C (TBC1 domain family member 10C)
- TCF7 (transcription factor 7)
- TEKTIP1 (tektin bundle interacting protein 1)
- TFDP2 (transcription factor Dp-2)
- THEMIS (thymocyte selection associated)
- TMIGD2 (transmembrane and immunoglobulin domain containing 2)
- TRAT1 (T cell receptor associated transmembrane adaptor 1)
- TRPV2 (transient receptor potential cation channel subfamily V member 2)
- TYR (tyrosinase)
- UBASH3A (ubiquitin associated and SH3 domain containing A)
- ZAP70 (zeta chain of T cell receptor associated protein kinase 70)
- ZC3H13 (zinc finger CCCH-type containing 13)
